GO term: regulation of microtubule anchoring at centrosome
Species: Homo sapiens
Database: Gene Ontology annotations
Description: Any process that modulates the frequency, rate or extent of microtubule anchoring at centrosome.
Identifier: GO:0150101
Parent terms: is a regulation of microtubule cytoskeleton organization
Regulates: regulates microtubule anchoring at centrosome
Aspect: biological process
Evidence codes: IMP mutant phenotype

Genes annotated directly (1):
- GSK3B (glycogen synthase kinase 3 beta): involved in, IMP PMID:17139249
